microRNA set: PDGFC
Species: Homo sapiens
Database: miEAA, miRTarBase mature

microRNAs (8):
- hsa-miR-124-3p
- hsa-miR-29b-3p
- hsa-miR-375-3p
- hsa-miR-4455
- hsa-miR-574-5p
- hsa-miR-615-3p
- hsa-miR-6867-5p
- hsa-miR-7-5p
